Gene list: GOBP_ATRIOVENTRICULAR_NODE_DEVELOPMENT
Species: Homo sapiens
Database: MSigDB 2026.2.Hs, GO biological process
Description: atrioventricular node development
Exact source: GO:0003162

Members (8):
GATA4 NOTCH1 BMPR1A MAML1 NOTCH2 GATA6 TBX5 NKX2-5
